Organism: Xenopus laevis
Source: Alliance of Genome Resources disease annotations
Evidence codes: IEA electronic annotation

Associated genes (3):
- flcn.S (folliculin S homeolog): implicated via orthology, IEA based on FLCN (Hsa)
- prdm10.L (PR domain containing 10 L homeolog): implicated via orthology, IEA based on PRDM10 (Hsa)
- prdm10.S (PR domain containing 10 S homeolog): implicated via orthology, IEA based on PRDM10 (Hsa)

Disease: Birt-Hogg-Dube syndrome
A skin disease that is characterized by hair follicle hamartomas, kidney tumors, and spontaneous pneumothorax, has material basis in heterozygous mutation in the gene encoding folliculin (FLCN) on chromosome 17p11.
Identifier: DOID:0050676
Synonyms: BHD; Birt-Hogg-Dubé syndrome; fibrofolliculomas with trichodiscomas and acrochordons; Hornstein-Birt-Hogg-Dubé syndrome; Hornstein-Knickenberg syndrome; renal cystadenocarcinoma and nodular dermatofibrosis
Parent terms: is a autosomal dominant disease; is a skin disease; is a Hereditary Neoplastic Syndromes
